KCNJ16
Homo sapiens, Harmonizome dataset Pathway Commons Protein-Protein Interactions

potassium channel, inwardly rectifying subfamily J, member 16. Potassium channels are present in most mammalian cells, where they participate in a wide range of physiologic responses. The protein encoded by this gene is an integral membrane protein and inward-rectifier type potassium channel. The encoded protein, which tends to allow potassium to flow into rather than out of a cell, can form heterodimers with two other inward-rectifier type potassium channels. It may function in fluid and pH balance regulation. Alternatively spliced transcript variants have been found for this gene. [provided by RefSeq, Apr 2014] (NCBI Entrez Gene Database, 3773)

Link: http://www.ncbi.nlm.nih.gov/gene/3773
Set type: interacting protein
Association: protein-protein associations from low-throughput or high-throughput protein-protein interaction data
Measurement: association by data aggregation

Genes (3):
KCNJ10 KCNJ15 KCNJ2
